Organism: Mus musculus
Source: Rat Genome Database disease ontology annotations
Evidence codes: IAGP association of genotype and phenotype; ISO sequence orthology

Genes annotated directly (3):
- Hnrnpu (heterogeneous nuclear ribonucleoprotein U): IAGP from MouseDO; ISO from OMIM; ISO from ClinVar PMID:16199547
- Nipbl (NIPBL cohesin loading factor): ISO from ClinVar PMID:25741868
- Smap1 (small ArfGAP 1): ISO from ClinVar PMID:25741868

Disease: developmental and epileptic encephalopathy 54
A developmental and epileptic encephalopathy characterized by delayed psychomotor development, early-onset refractory seizures, and severe intellectual disability that has material basis in heterozygous mutation in the HNRNPU gene on chromosome 1q44.
Identifier: DOID:0080418
Synonyms: DEE54; early infantile epileptic encephalopathy 54; EIEE54
Parent terms: is a early infantile epileptic encephalopathy; is a autosomal dominant disease; is a developmental and epileptic encephalopathy
